Organism: Mus musculus
Source: Enrichr library MGI Mammalian Phenotype Level 4 2024
Set type: genes associated with a phenotype
Resource: http://www.informatics.jax.org/

Genes (19):
Ap1s2 Ap3m2 Apoe Atp6v0a1 Cacng2 Camk2a Clcn3 Col13a1 Dnm1 Fgf22 Fgf7 Lrrtm1 Madd Pacsin1 Slc17a6 Slc18a2 Slc30a3 Snap91 Unc13a

Set: Abnormal Synaptic Vesicle Morphology MP:0004769
